Organism: Drosophila melanogaster
Source: Alliance of Genome Resources curated wild-type expression

Genes expressed here (2):
- Ir8a (Ionotropic receptor 8a): (adult stage, in situ reporter) PMID:23804096
- Ir64a (Ionotropic receptor 64a): (adult stage, in situ reporter) PMID:23804096; (adult stage, in situ reporter) PMID:21085119; 1 more

Structure: antennal lobe glomerulus DC4
Dorsal glomerulus of the adult antennal lobe. It lies ventral to glomerulus DM3 and posterior to DC2 and DC1, and is innervated by coeloconic olfactory receptor neurons (Couto et al., 2005).
Identifier: FBbt:00100531
Synonyms: antennal glomerulus DC4
Parent terms: is a adult olfactory antennal lobe glomerulus
